# Bepotastine besilate

Organism: Homo sapiens
Source: DSigDB
Evidence: approved drug, PubChem bioassay activity

Targets (1):
- HRH1 (histamine receptor H1)
